Disease: Friedreich ataxia 1
Species: Mus musculus
Database: Alliance of Genome Resources disease annotations
Description: A Friedreich ataxia that has material basis in homozygous or compound heterozygous mutation in FXN on 9q21.1.
Identifier: DOID:0111218
Synonyms: FA1; FRDA; FRDA1; FXN-related disorder; FXN-RELATED DISORDERS
Parent terms: is a Friedreich ataxia
Evidence codes: IEA electronic annotation

Associated genes (1):
- Fxn (frataxin): implicated via orthology, IEA based on FXN (Hsa), fh (Dme)
